GW807982X
Homo sapiens, DSigDB

Evidence: kinase inhibitor profiling, GSK panel

Targets (1):
- CLK2 (CDC like kinase 2): 3.65% of control activity at 1uM
